Organism: Homo sapiens
Source: Enrichr library Rummagene signatures
Set type: gene sets mined from supplementary tables of open-access papers
Resource: https://rummagene.com/

Labelled down (115):
- ACAP3 (ArfGAP with coiled-coil, ankyrin repeat and PH domains 3)
- ADCK5 (aarF domain containing kinase 5)
- AP1G2 (adaptor related protein complex 1 subunit gamma 2)
- APBA3 (amyloid beta precursor protein binding family A member 3)
- ARGLU1 (arginine and glutamate rich 1)
- BAIAP2L2 (BAR/IMD domain containing adaptor protein 2 like 2)
- BRICD5 (BRICHOS domain containing 5)
- CACNA2D4 (calcium voltage-gated channel auxiliary subunit alpha2delta 4)
- CAPN10 (calpain 10)
- CARD9 (caspase recruitment domain family member 9)
- CCDC154 (coiled-coil domain containing 154)
- CCDC157 (coiled-coil domain containing 157)
- CCDC57 (coiled-coil domain containing 57)
- CCDC78 (coiled-coil domain containing 78)
- CCER2 (coiled-coil glutamate rich protein 2)
- CDK10 (cyclin dependent kinase 10)
- CENATAC (centrosomal AT-AC splicing factor)
- CEP164 (centrosomal protein 164)
- CES4A (carboxylesterase 4A)
- CFAP119 (cilia and flagella associated protein 119)
- CHTF18 (chromosome transmission fidelity factor 18)
- CLK3 (CDC like kinase 3)
- COL16A1 (collagen type XVI alpha 1 chain)
- COL9A1 (collagen type IX alpha 1 chain)
- CORO6 (coronin 6)
- CREBZF (CREB/ATF bZIP transcription factor)
- CRH (corticotropin releasing hormone)
- CSAD (cysteine sulfinic acid decarboxylase)
- CYB561A3 (cytochrome b561 family member A3)
- D2HGDH (D-2-hydroxyglutarate dehydrogenase)
- DFFB (DNA fragmentation factor subunit beta)
- DNAAF1 (dynein axonemal assembly factor 1)
- DPP7 (dipeptidyl peptidase 7)
- DRC4 (dynein regulatory complex subunit 4)
- DUS1L (dihydrouridine synthase 1 like)
- ELMO3 (engulfment and cell motility 3)
- EMC9 (ER membrane protein complex subunit 9)
- EME2 (essential meiotic structure-specific endonuclease subunit 2)
- ENGASE (endo-beta-N-acetylglucosaminidase)
- FAM227A (family with sequence similarity 227 member A)
- FASTK (Fas activated serine/threonine kinase)
- GLP1R (glucagon like peptide 1 receptor)
- HSF4 (heat shock transcription factor 4)
- IDUA (alpha-L-iduronidase)
- IFT20 (intraflagellar transport 20)
- INO80C (INO80 complex subunit C)
- IZUMO4 (IZUMO family member 4)
- KAT2A (lysine acetyltransferase 2A)
- KLHL17 (kelch like family member 17)
- KMT5A (lysine methyltransferase 5A)
- KMT5C (lysine methyltransferase 5C)
- LENG8 (leukocyte receptor cluster member 8)
- LIME1 (Lck interacting transmembrane adaptor 1)
- LMBR1L (limb development membrane protein 1 like)
- LRRC74B (leucine rich repeat containing 74B)
- LTB4R (leukotriene B4 receptor)
- LUC7L3 (LUC7 like 3 pre-mRNA splicing factor)
- LYSMD4 (LysM domain containing 4)
- MAMDC4 (MAM domain containing 4)
- MAN2C1 (mannosidase alpha class 2C member 1)
- MAPK11 (mitogen-activated protein kinase 11)
- MATCAP1 (microtubule associated tyrosine carboxypeptidase 1)
- MAU2 (MAU2 sister chromatid cohesion factor)
- MC1R (melanocortin 1 receptor)
- MIB2 (MIB E3 ubiquitin protein ligase 2)
- MRI1 (methylthioribose-1-phosphate isomerase 1)
- MST1 (macrophage stimulating 1)
- MST1L (macrophage stimulating 1 like (pseudogene))
- MYO15B (myosin XVB)
- MYO19 (myosin XIX)
- NAA40 (N-alpha-acetyltransferase 40, NatD catalytic subunit)
- NEIL1 (nei like DNA glycosylase 1)
- NOXA1 (NADPH oxidase activator 1)
- OSBPL7 (oxysterol binding protein like 7)
- PABPN1 (poly(A) binding protein nuclear 1)
- PAN2 (poly(A) specific ribonuclease subunit PAN2)
- PCSK7 (proprotein convertase subtilisin/kexin type 7)
- PDIA2 (protein disulfide isomerase family A member 2)
- PGAP2 (post-GPI attachment to proteins 2)
- PIDD1 (p53-induced death domain protein 1)
- PKD1 (polycystin 1, transient receptor potential channel interacting)
- PNCK (pregnancy up-regulated nonubiquitous CaM kinase)
- PPP1R16A (protein phosphatase 1 regulatory subunit 16A)
- PUS1 (pseudouridine synthase 1)
- RAB26 (RAB26, member RAS oncogene family)
- RGS11 (regulator of G protein signaling 11)
- RHBDD3 (rhomboid domain containing 3)
- RHBDL1 (rhomboid like 1)
- RHOT2 (ras homolog family member T2)
- RHPN1 (rhophilin Rho GTPase binding protein 1)
- RPS6KL1 (ribosomal protein S6 kinase like 1)
- SFSWAP (splicing factor SWAP)
- SGSM2 (small G protein signaling modulator 2)
- SH2B1 (SH2B adaptor protein 1)
- SLC25A42 (solute carrier family 25 member 42)
- SLC66A2 (solute carrier family 66 member 2)
- SNRNP70 (small nuclear ribonucleoprotein U1 subunit 70)
- SPPL2B (signal peptide peptidase like 2B)
- SPTBN5 (spectrin beta, non-erythrocytic 5)
- SRPK3 (SRSF protein kinase 3)
- SRSF5 (serine and arginine rich splicing factor 5)
- TEKTIP1 (tektin bundle interacting protein 1)
- TGM1 (transglutaminase 1)
- TMEM80 (transmembrane protein 80)
- TNFRSF25 (TNF receptor superfamily member 25)
- TRMU (tRNA mitochondrial 2-thiouridylase)
- TRPV1 (transient receptor potential cation channel subfamily V member 1)
- TSNAXIP1 (translin associated factor X interacting protein 1)
- TUBGCP6 (tubulin gamma complex component 6)
- UBXN11 (UBX domain protein 11)
- ULK3 (unc-51 like kinase 3)
- WDR90 (WD repeat domain 90)
- ZGLP1 (zinc finger GATA like protein 1)
- ZMYND19 (zinc finger MYND-type containing 19)
- ZNF276 (zinc finger protein 276)

Gene list: PMC8329233-41598 2021 95122 MOESM10 ESM.xlsx-Periphery - Early VS Normsl-Peripheral Retina Down-Regulated Early AMD VS Normal
Study: PMC8329233
